Organism: Homo sapiens
Source: DisGeNET, curated associations
Class: Neoplastic Process

Associated genes (12):
- AKT1 (AKT serine/threonine kinase 1): score 0.30; CTD; 1 papers
- ALAD (aminolevulinate dehydratase): score 0.30; CTD; 1 papers
- CST3 (cystatin C): score 0.30; CTD; 1 papers
- CSTB (cystatin B): score 0.30; CTD; 1 papers
- CTSL (cathepsin L): score 0.30; CTD; 1 papers
- HES1 (hes family bHLH transcription factor 1): score 0.30; CTD; 1 papers
- NF2 (NF2, moesin-ezrin-radixin like (MERLIN) tumor suppressor): score 0.30; CTD; 1 papers
- PGR (progesterone receptor): score 0.30; CTD; 3 papers
- PTEN (phosphatase and tensin homolog): score 0.30; CTD; 1 papers
- SMO (smoothened, frizzled class receptor): score 0.30; CTD; 1 papers
- MLLT10 (MLLT10 histone lysine methyltransferase DOT1L cofactor): score 0.30; CTD; 1 papers
- BAP1 (BRCA1 associated deubiquitinase 1): score 0.30; CTD; 1 papers

Disease: Microcystic meningioma
UMLS: C1384408
